Organism: Xenopus tropicalis
Source: Gene Ontology annotations
Aspect: biological process
Evidence codes: IEA electronic annotation

Genes annotated directly (1):
- pnpo (pyridoxamine 5'-phosphate oxidase): acts upstream of or within, IEA

GO term: pyridoxine biosynthetic process
The chemical reactions and pathways resulting in the formation of pyridoxine, 2-methyl-3-hydroxy-4,5-bis(hydroxymethyl)pyridine, one of the vitamin B6 compounds.
Identifier: GO:0008615
Synonyms: pyridoxine anabolism; pyridoxine biosynthesis; pyridoxine formation; pyridoxine synthesis
Parent terms: is a pyridoxine metabolic process; is a vitamin B6 biosynthetic process
